diphthamide deficiency syndrome 1
Mus musculus, Rat Genome Database disease ontology annotations

A diphthamide deficiency syndrome that has material basis in homozygous or compound heterozygous mutation in the DPH1 gene on chromosome 17p13.3.

Identifier: DOID:0070477
Synonyms: DEDSSH1; developmental delay with short stature, dysmorphic facial features, and sparse hair 1; developmental delay with short stature, dysmorphic features, and sparse hair; DPH1-RELATED CONDITION; DPH1 syndrome; Loucks-Innes syndrome
Parent terms: is a diphthamide deficiency syndrome; is a syndrome; is a Growth Disorders; is a Psychomotor Disorders; is a Craniofacial Abnormalities
Evidence codes: IAGP association of genotype and phenotype; ISO sequence orthology

Genes annotated directly (1):
- Dph1 (diphthamide biosynthesis 1): IAGP from MouseDO; ISO from OMIM; ISO from ClinVar PMID:14744934
